Organism: Homo sapiens
Source: Enrichr library PFOCR Pathways 2023
Set type: genes read from a pathway figure of a published paper
Resource: https://pfocr.wikipathways.org/

Genes (29):
GTF2B GTF2H4 CASP8AP2 H2AC7 RSU1 ERMAP RDM1 H2AC4 HMGCL LRCH3 H2AC25 CENPA H2BC26 SUPT20H TENT5A YBX3 SLC2A12 ZNF8 UBE2B COMMD1 CBX5 SLC37A4 ZW10 GMFB H2BU1-PS
RRAS SUGT1 CEP97 NKIRAS2

Set: PMC4747889 F3
Study: PMC4747889
